# Wt1 (WT1 transcription factor) (part 2 of 4)

Organism: Mus musculus
Source: UniBind robust binding sites
Method: ChIP-seq peaks with a well-placed motif match, within 1000 bases of a transcription start site; from most of the collection's experiments

Genes with a site, most supported first, continued:
Gm37240, ENSMUSG00000106508, Sh3d19, Dclk2, Kirrel1, Pear1, Nes, Mef2d, Pmf1, Sema4a, Lmna, Mex3a, Ubqln4, Lamtor2, Arhgef2, ENSMUSG00000093390, Msto1, Ash1l, Dap3, Rusc1, Entrep3, ENSMUSG00000086718, Zbtb7b, Gm15417, Pygo2,
Adar, Ltap1, Ubap2l, Tpm3, Slc39a1, Dennd4b, Gatad2b, ENSMUSG00000105350, Ints3, Npr1, Ilf2, S100a16, Crct1, S100a11, Tdrkh, ENSMUSG00000097515, Gm42463, Cgn, Pogz, Selenbp1, Zfp687, ENSMUSG00000085956, Gabpb2, Gm16740, Anxa9,
Setdb1, Rprd2, Ca14, Otud7b, Sv2a, ENSMUSG00000087610, Pias3, Acp6, Bcl9, Chd1l, Gm43075, Phgdh, Tent5c, ENSMUSG00000053957, Man1a2, Ptgfrn, Atp1a1, Sike1, Hipk1, Rsbn1, Magi3, Mov10, Kcnd3, Kcnd3os, Inka2,
Lrif1, Kcna3, Slc16a4, Gstm4, Amigo1, Atxn7l2, Sypl2, ENSMUSG00000105961, Sort1, Gm12523, Cfap276, Elapor1, ENSMUSG00000088185, Gm43435, Wdr47, Clcc1, Gpsm2, Rnpc3, Cdc14a, Slc72a1, Plppr4, Snx7, Ptbp2, Cnn3, Gm42928,
Gm42929, ENSMUSG00000057359, Mir760, ENSMUSG00000105057, Bcar3, Fnbp1l, Arln, 4933405D12Rik, Usp53, Sec24d, Prss12, ENSMUSG00000105784, Camk2d, Larp7, Zgrf1, Tifa, Fam241a, Elovl6, Gm35986, Pla2g12a, Lef1, Lef1os1, Papss1, Aimp1, Tbck,
Arhgef38, Tet2, Gm42567, Cxxc4, Mir1895, ENSMUSG00000097911, Slc9b2, Cisd2, Ube2d3, 4930539J05Rik, Nfkb1, Slc39a8, Ppp3ca, Gm43723, Tspan5, Unc5c, ENSMUSG00000089737, Lmo4, Selenof, Hs2st1, Sh3glb1, Bcl10, Syde2, Ssx2ip, Adgrl2,
Dnajb4, Fubp1, Rabggtb, ENSMUSG00000065463, Gm43400, Lyn, Rps20, Gm24016, Plag1, Chchd7, Bpnt2, Fam110b, Ubxn2b, Sdcbp, Nsmaf, Gdf6, Dpy19l4, Pdp1, 1700123M08Rik, Otud6b, Pip4p2, Decr1, Nbn, Osgin2, Ripk2,
Parail, Mmp16, Nkain3, Fbxl4, ENSMUSG00000046219, Gm11906, Epha7, Map3k7, Bach2, Rragd, Pnrc1, Rars2, Orc3, C9orf72, ENSMUSG00000084828, Aco1, Dnaja1, Mir207, Nfx1, Ube2r2, Myorg, Fam219a, Dnai1, Enho, Gm12406,
Il11ra1, Ccl27a, Dnajb5, Atp8b5, Rusc2, Cd72, Tpm2, Gba2, Rgp1, Zbtb5, 1700055D18Rik, Frmpd1, Galnt12, Tgfbr1, Plppr1, Slc44a1, Fsd1l, Fktn, Zfp462, Klf4, Elp1, Abitram, Tmem245, Epb41l4b, Zkscan16,
Dnajc25, Ptbp3, ENSMUSG00000046145, E130308A19Rik, Snx30, ENSMUSG00000086139, Col27a1, Akna, Megf9, Tle1, C630043F03Rik, Frmd3, Ptprd, Mpdz, Nfib, Frem1, Ttc39b, Gm11413, Psip1, Bnc2, Sh3gl2, Dennd4c, Mllt3, Gm12631, Klhl9,
Gm26566, ENSMUSG00000054351, Plaa, Jun, 0610025J13Rik, Usp1, Raver2, Leprot, Sgip1, Mier1, Dnai4, Dab1, Plpp3, Pars2, Gm12746, Ssbp3, Lrrc42, Ift25, Yipf1, Lrp8, Lrp8os3, Zyg11a, Coa7, Tut4, Gm23138,
Btf3l4, Nrdc, Osbpl9, Eps15, Rnf11, Cdkn2c, Faf1, Elavl4, Bend5, Trabd2b, Gm12829, Gm12830, Atpaf1, Mob3c, Tmem275, ENSMUSG00000028698, Mast2, Hpdl, Tmem53, Armh1, Rnf220, Slc6a9, Ipo13, St3gal3, Kdm4a,
Ptprf, Cdc20, 2610528J11Rik, Slc2a1, Gm12868, Rimkla, Foxj3, Edn2, Foxo6os, Kcnq4, Nfyc, Cap1, Hpcal4, Heyl, Bmp8a, Akirin1, Pou3f1, ENSMUSG00000098760, Yrdc, 1110065P20Rik, Rspo1, Gm32371, Grik3, Stk40, Eva1b,
Thrap3, Map7d1, AU040320, Ncdn, Zmym4, Dlgap3, Trim62, Rnf19b, 1700086P04Rik, Hpca, Yars1, S100pbp, ENSMUSG00000087575, Sync, Rbbp4, Zbtb8os, Zbtb8a, Marcksl1, Hdac1, Tmem234, Eif3i, Iqcc, Khdrbs1, Ptp4a2, Tinagl1,
Serinc2, Pum1, Tmem200b, Gm50475, Epb41, ENSMUSG00000070717, Ythdf2, Phactr4, Smpdl3b, Fam76a, Ahdc1, Map3k6, Wdtc1, Arid1a, Hmgn2, Cnksr1, 1700021N21Rik, Ldlrap1, Maco1, Clic4, Srrm1, ENSMUSG00000081136, Srsf10, Pithd1, Zfp46,
Kdm1a, C1qa, Zbtb40, Wnt4, Alpl, Ece1, Hp1bp3, Sh2d5, Pla2g2c, Ubxn10, Nbl1, Mfap2, Hspb7, Spen, ENSMUSG00000048406, Fblim1, Pdpn, Dhrs3, Plod1, Mad2l2, Draxin, Fbxo6, Gm15969, Ctnnbip1, Gm24381,
Tmem201, ENSMUSG00000084807, Spsb1, H6pd, Rere, Gm13091, Park7, Camta1, Phf13, Gm9768, Espn, Gpr153, Rnf207, Kcnab2, Smim1, Trp73, Faap20, Nadk, Mib2, Tmem240, 1500002C15Rik, Mxra8, Mxra8os, C1qtnf12, 9430015G10Rik,
Agrn, Cdk6, Fzd1, Steap2, Elapor2, Gm15734, Sema3e, Cacna2d1, Gnai1, 4921504A21Rik, Magi2, Gm29254, Rsbn1l, A630072M18Rik, Ptpn12, Reln, 5031425E22Rik, Kmt2e, Fastk, Agap3, ENSMUSG00000104190, Gbx1, Smarcd3, Rheb, Prkag2,
Kmt2c, 1700096K18Rik, Paxip1, Hadha, Hadhb, Selenoi, Kcnk3, Dpysl5, Mapre3, ENSMUSG00000106229, Emilin1, Cgref1, Preb, Slc30a3, Gm9924, Eif2b4, Snx17, Fndc4, Zfp512, ENSMUSG00000106950, Gm10463, Fosl2, Ppp1cb, Gm43312, Yes1,
ENSMUSG00000107277, Pisd, Prr14l, Ctbp1, Maea, Slbp, ENSMUSG00000106834, Fgfr3, Poln, Haus3, Mxd4, Fam193a, Tnip2, Sh3bp2, Add1, Mir7036b, Dok7, Tbc1d14, Ppp2r2c, Evc2, Cpeb2, C1qtnf7, ENSMUSG00000105519, Tapt1, Gm42984,
Ncapg, 1600023N17Rik, Lcorl, ENSMUSG00000105459, Slit2, Adgra3, Gm42460, Sod3, Ccdc149, 8030423F21Rik, Rbpj, Stim2, Arap2, Rell1, Tbc1d1, Klf3, ENSMUSG00000097640, ENSMUSG00000106205, Fam114a1, Mir574, Smim14, Gm43552, ENSMUSG00000107195, N4bp2, ENSMUSG00000106978,
Gm42646, Rbm47, Gm26725, Apbb2, Limch1, Shisa3, ENSMUSG00000106947, Atp8a1, Gm5108, Gabra4, Slain2, ENSMUSG00000052154, Dcun1d4, Spata18, Gm15981, Fip1l1, Cep135, Srp72, Rest, Gm34648, Igfbp7, Epha5, Cenpc1, Grsf1, Adamts3,
Gm9958, Ankrd17, Rchy1, Thap6, G3bp2, Uso1, Naaa, Shroom3, Sowahb, Septin11, Gm43173, 2010109A12Rik, Ccni, ENSMUSG00000094471, Cnot6l, Fras1, Bmp2k, Antxr2, Gm42759, Cfap299, Prkg2, ENSMUSG00000089809, Hnrnpd, Tmem150c, Lin54,
ENSMUSG00000088742, Hpse, Gpat3, Nkx6-1, Wdfy3, ENSMUSG00000106492, Arhgap24, Ptpn13, Aff1, Klhl8, Lrrc8b, Lrrc8c, Lrrc8d, Hfm1, Tgfbr3, Btbd8, Dr1, Crlf2, Gtpbp6, Ankle2, ENSMUSG00000104970, Ep400, Gm15559, Chek2, Hscb,
ENSMUSG00000099130, 2900026A02Rik, Tmem119, Coro1c, Ssh1, Svop, Usp30, Ung, Trpv4, Gltp, Sppl3, Mlec, Pop5, Dynll1, ENSMUSG00000086368, Srsf9, Msi1, Sirt4, Rab35, 1110006O24Rik, Hspb8, Srrm4, Taok3, Wsb2, Rfc5,
ENSMUSG00000086075, Ksr2, Tbx3, Rasal1, Gm15749, Acad12, Atxn2, Pheta1, ENSMUSG00000104719, Cux2, Fam216a, Gpn3, Anapc5, Kdm2b, A930024E05Rik, Gm43413, AI480526, 4932422M17Rik, Bcl7a, Mlxip, Gm15747, Diablo, Hcar1, Ccdc62, Hip1r,
Ogfod2, ENSMUSG00000085433, Pitpnm2, Mphosph9, Mtrfr, Sbno1, ENSMUSG00000099144, Snrnp35, Ccdc92, Zfp664, Rflna, Gm42838, Ubc, Gm10382, Tmem132b, Slc15a4, Gm43474, Mmp17, Crcp, Asl, Rabgef1, Auts2, Gtf2ird1, Gm42882, Mir7228,
ENSMUSG00000072573, Mettl27, Tbl2, Ssc4d, Rasa4, Orai2, Cux1, Cldn15, Plod3, Znhit1, Ap1s1, Trip6, ENSMUSG00000106237, Tfr2, Pcolce, Fbxo24, ENSMUSG00000029720, Lrch4, Nyap1, Spacdr, Mepce, Lamtor4, Fam20c, Pdgfa, 6330403L08Rik,
Get4, Gpr146, Uncx, Chst12, Grifin, Lfng, Gm43703, Sdk1, ENSMUSG00000084934, Ap5z1, Radil, Tnrc18, Actb, Fam220a, Smim10l3, Eif2ak1, Tecpr1, Gm43267, Bri3, Baiap2l1, Dmrt1i, Arpc1b, Cdk8, Wasf3, Usp12,
Rasl11a, Pomp, Ubl3, Gm15409, ENSMUSG00000108207, Gm42791, 5930430L01Rik, Hmgb1, Uspl1, Mm2pr, Pds5b, Col1a2, Gm43921, Sgce, Peg10, Ppp1r9a, Mios, Glcci1, A430035B10Rik, Ica1, Tmem106b, Samtor, Gpr85, Mdfic, Met,
Kcnd2, Fam3c, Ptprz1, Iqub, Wasl, Arf5, Lrrc4, Mir129-1, Impdh1, Tspan33, Smo, Ahcyl2, Nrf1, 1700012C14Rik, Lncpint, 2210408F21Rik, Gm43800, Podxl, Plxna4, Cnot4, Ptn, Trim24, Ubn2, Luc7l2, Clec2l,
Tbxas1, Hipk2, Mrps33, Agk, Gm38294, Casp2, Zyx, Nobox, Cul1, ENSMUSG00000052241, Mir704, Pdia4, Zfp467, Zfp862-ps, Rarres2, Repin1, Gm44965, Igf2bp3, Npy, Pals2, Osbpl3, Hnrnpa2b1, Cbx3, Skap2, Gm44077,
Hoxa2, Hoxaas2, Gm15050, ENSMUSG00000085696, 5730596B20Rik, Gm29430, Hoxa4, Hoxa5, Hoxa6, Hoxa9, Mir196b, Hibadh, Jazf1, Tril, Gm16499, Chn2, Prr15, 9130019P16Rik, Wipf3, Plekha8, Znrf2, Nod1, Ggct, Kbtbd2, ENSMUSG00000108080,
Herc3, Atoh1, Mad2l1, Gng12, ENSMUSG00000053442, Gm42889, Igkv6-32, Igkv8-30, Igkv8-26, Igkv6-25, Igkv8-24, Gm43218, Igkv8-19, Igkv6-17, Igkv8-16, Rpia, Thnsl2, Krcc1, Mir8112, Rmnd5a, Chmp3, ENSMUSG00000107406, Kdm3a, St3gal5, Atoh8,
Vamp8, Tcf7l1, Tmsb10, Mrpl19, Eva1a, Tacr1, Loxl3, Dok1, Rtkn, Tet3, B230319C09Rik, Gm21284, Vax2, Vax2os, ENSMUSG00000098848, Dysf, Rab11fip5, Smyd5, Cct7, Pradc1, Alms1, Gm44089, Gm28719, 1600020E01Rik, Aplf,
E230015B07Rik, Rab43, Hmces, Gm26636, Gm5577, Gata2, Abtb1, Gm15612, Mcm2, Gm44207, Zxdc, Iqsec1, Nr2c2, ENSMUSG00000097462, Adamts9, ENSMUSG00000045095, Suclg2, Foxp1, ENSMUSG00000088699, Rybp, Gxylt2, Lrrn1, Itpr1, Bhlhe40, 0610040F04Rik,
Grm7, Gm20387, Gm44193, Srgap3, Gm44081, Thumpd3, Gm43868, Setd5, Gt(ROSA)26Sor, Brpf1, Gm43935, Hrh1, Vgll4, Syn2, ENSMUSG00000097486, Tmcc1, Cxcl12, 6820426E19Rik, Hnrnpf, ENSMUSG00000042087, Gm43863, Rasgef1a, Dcp1b, Lrtm2, Wnt5b,
Fbxl14, Erc1, Rad52, ENSMUSG00000097831, Wnk1, B4galnt3, Tmem121b, Hdhd5, Cecr2, ENSMUSG00000078042, Phc1, Gm5112, Necap1, Lpcat3, Phb2, Emg1, Atn1, Gm45234, P3h3, Ptms, Mlf2, Chd4, Mir7045, Gapdh, ENSMUSG00000030337,
Ltbr, Tnfrsf1a, Plekhg6, Kcna1, Ccnd2, Tspan9, Tead4, Tulp3, Gm26770, Etv6, Gm17089, Crebl2, Gpr19, 2810454H06Rik, Gprc5a, Mgp, ENSMUSG00000107572, Plekha5, Aebp2, Gm7384, Pde3a, ENSMUSG00000100707, Ldhb, Kcnj8, Cmas,
Gm31108, Etnk1, Kras, Gm15706, Lmntd1, Rassf8, ENSMUSG00000085658, Bhlhe41, Itpr2, Med21, Ppfibp1, Sinhcaf, Dennd5b, Bicd1, Myadm, Tsen34, Mboat7, Brsk1, Cox6b2, Isoc2b, Zfp524, Fiz1, Gm44973, Zfp865, Ccdc106,
Gm15510, U2af2, Gm45133, Zfp787, Gm45841, Gm36371, Gm45069, Zfp667, Zfp28, Zscan18, Zfp446, Bicra, Slc8a2, Inafm1, Bbc3, Zc3h4, Npas1, Arhgap35, Gm29443, Ptgir, Ppp5c, Mypop, Fbxo46, Vasp, Fosb,
Klc3, Relb, Bcam, Gm26600, Zfp109, Zfp61, Zfp94, Smg9, Cadm4, Rps19, Arhgef1, Erfl, Grik5, Pou2f2, Cic, Megf8, Lipe, 4732471J01Rik, Dmac2, B3gnt8, Tgfb1, Hnrnpul1, Axl, Cyp2s1, Gm46015,
Numbl, ENSMUSG00000084974, Sptbn4, Sertad1, Prx, ENSMUSG00000087371, Map3k10, Zfp59, Dyrk1b, Plekhg2, Zfp36, Gm44710, Hnrnpl, Actn4, ENSMUSG00000105563, Ggn, Spred3, Spint2, Zfp382, Zfp146, Gm5113, Clip3, Aplp1, Nphs1, Kirrel2,
Sbsn, Fxyd5, Gramd1a, Gm12758, ENSMUSG00000086526, Garre1, Kctd15, Chst8, Cebpa, Gm45091, Lrp3, Rhpn2, Dpy19l3, Tshz3, Gm38340, Plekhf1, Vstm2b, A230077H06Rik, Etfb, Etfbl, Ptov1, Ap2a1, Prr12, Rps11, Tead2,
Ppfia3, Mtag2, Gm45619, Lin7b, Mamstr, Ca11, Odad1, Sergef, Gtf2h1, Hps5, ENSMUSG00000087298, Ldha, Spty2d1, Gm32031, Tmem86a, Gm45474, Ptpn5, E2f8, Gm2788, Nav2, Gas2, Svip, Cyfip1, Gabrb3, Ube3a,
Otud7a, 4930554H23Rik, Klf13, Mphosph10, Mcee, Nsmce3, Entrep2, Tjp1, Lrrk1, Aldh1a3, Gm44669, Pgpep1l, Gm29683, 1700011C11Rik, Mctp2, Rgma, A730056A06Rik, Chaserr, ENSMUSG00000089391, St8sia2, Slco3a1, Polg, ENSMUSG00000108599, Gm45168, Gm45169,
Kif7, Zfp710, Idh2, Sema4b, Prc1, Man2a2, Zfp592, Gm44899, Homer2, Bnc1, ENSMUSG00000052779, ENSMUSG00000109383, Mex3b, Tlnrd1, Cemip, Abhd17c, ENSMUSG00000097016, Arnt2, Ctsc, Rab38, Fzd4, Prss23, Picalm, 2310010J17Rik, Crebzf,
Tmem126b, Ddias, Prcp, Usp35, Kctd21, Ndufc2, Kctd14, Rsf1, Aamdc, Aqp11, Acer3, Thap12, ENSMUSG00000086477, Serpinh1, Gdpd5, Arrb1, Gm44914, Tpbgl, ENSMUSG00000097974, Chrdl2, Pgm2l1, Gm34821, Ucp2, Mrpl48, Rab6a,
ENSMUSG00000108866, Fam168a, Arhgef17, Fchsd2, Inppl1, Pgap2, Nup98, Rhog, Trim12c, Fhip1b, Gm45885, Smpd1, Dnhd1, Tpp1, Syt9, Rpl27a, Snora3, Tmem41b, Wee1, Sbf2, Eif4g2, Galnt18, Parva, ENSMUSG00000085049, Tead1,
ENSMUSG00000085945, Far1, Gm45615, Pde3b, 4933406I18Rik, Sox6, Plekha7, Xylt1, Gm45153, Smg1, 4930583K01Rik, Syt17, Lyrm1, Dcun1d3, Ldaf1, ENSMUSG00000109445, Eef2k, Mettl9, ENSMUSG00000053358, Scnn1g, Ubfd1, Ears2, Chp2, Prkcb, Cacng3,
Rbbp6, ENSMUSG00000108452, Gm45847, Gm45846, Lcmt1, Nsmce1, Rabep2, Atxn2l, Mapk3, Aldoa, Maz, Cd2bp2, Zfp768, Zfp764l1, Srcap, 1700008J07Rik, Bcl7c, Mir762, Ctf1, Fbxl19, Setd1a, Stx4a, Zfp668, Pycard, Gm45205,
Inpp5f, Mcmbp, Fgfr2, Ate1, Tacc2, ENSMUSG00000109225, Chst15, Gm10584, Ctbp2, Edrf1, Uros, Bccip, Adam12, Insyn2a, Bnip3, Pwwp2b, ENSMUSG00000110115, Inpp5a, Sirt3, Psmd13, Hras, Lrrc56, Mir210, Gatd1, Cracr2b,
Cd151, Gm10575, Tspan4, Ifitm10, Lsp1, Mrpl23, Igf2, Igf2os, Cdkn1c, Osbpl5, Shank2, ENSMUSG00000103394, Fcor, Gm39121, Map2k7, Gm49320, ENSMUSG00000109056, Gm45076, 4833411C07Rik, ENSMUSG00000109291, Irs2, Col4a1, Col4a2, Naxd, Ing1,
Arhgef7, ENSMUSG00000092656, Sox1, Atp11a, Mcf2l, Rasa3, Tdrp, Cln8, Arhgef10, BB014433, Gm45274, Mcph1, Slc25a15, 1810012K16Rik, Plat, Plekha2, ENSMUSG00000110148, Gm39147, Gm45237, Fgfr1, Letm2, ENSMUSG00000043794, Plpp5, Rnf170, Hook3,
Gm45692, Thap1, Gm45647, Wrn, Purg, Gsr, Rbpms, Dctn6, Leprotl1, Dusp4, Tnks, ENSMUSG00000054247, Ppp1r3b, Gm45469, Prag1, Tusc3, Fgf20, Zdhhc2, B430010I23Rik, Gm16192, Pcm1, Fat1, ENSMUSG00000110409, Snx25, Gm15634,
Cfap97, Cenpu, Irf2, Gm16675, Stox2, Ing2, ENSMUSG00000074357, Wwc2, Dctd, ENSMUSG00000100706, Spcs3, Wdr17, Hmgb2, Sh3rf1, Palld, Klhl2, Psd3, Atp6v1b2, Slc18a1, Zfp781a, Armc6, Sugp2, Homer3, Crtc1, ENSMUSG00000110052,
Ell, Isyna1, Gm45546, Pgpep1, Jund, ENSMUSG00000080058, Pde4c, Rab3a, Ifi30, ENSMUSG00000110575, Map1s, Myo9b, Haus8, Nr2f6, Ano8, Plvap, Pgls, Jak3, Tpm4, Rab8a, Gm16091, Slc35e1, ENSMUSG00000097000, Med26, Tmem38a,
Large1, Rasd2, Nr3c2, Gm45285, Arhgap10, ENSMUSG00000097882, Mmaa, ENSMUSG00000097174, Anapc10, Abce1, Frem3, Smarca5, Gab1, ENSMUSG00000109587, Inpp4b, Noazfp, Rnf150, Tecr, Gipc1, Ptger1, Pkn1, Adgre5, Adgrl1, Prkaca, Samd1,
Gm26887, Gm37352, Zswim4, Cacna1a, Mast1, Siah1a, ENSMUSG00000074178, Zfp423, Cnep1r1, Cyld, Tox3, Gm45640, Gm6658, Aktip, Irx3, ENSMUSG00000046413, Irx5, Gnao1, Gm30606, Amfr, Bbs2, Psme3ip1, Rspry1, Ccdc102a, Adgrg1,
Cdh11, Bean1, Cmtm3, Cmtm4, Dync1li2, ENSMUSG00000110630, Cbfb, Hsd11b2, Atp6v0d1, ENSMUSG00000104168, Ripor1, Ctcf, Agrp, Gm5914, Gfod2, Nutf2, ENSMUSG00000110586, Slc7a6, Smpd3, Chtf8, Sntb2, Wwp2, Zfhx3, Zfp821, Vac14,
Mtss2, Cog4, Sf3b3, Glg1, Fa2h, Zfp1, Adamts18, 4933408N05Rik, Gm16118, Gan, Mbtps1, Kcng4, Wfdc1, 6430548M08Rik, A330074K22Rik, Gse1, Gm26971, Clmb, Foxf1, ENSMUSG00000098560, Jph3, Gm37497, Banp, Gm27011, Zfpm1,
Aprt, Ankrd11, Spata2l, Spire2, Rab4a, Taf5l, Gm15775, 2310022B05Rik, Arv1, Ttc13, Trim67, Sipa1l2, ENSMUSG00000110498, Gm26397, Tomm20, Itgb1, Pdgfd, Gm32014, Arhgap42, Sesn3, Zfp266, Pin1, S1pr2, Tyk2, Keap1,
Ilf3, Tmed1, Carm1, Smarca4, Ldlr, ENSMUSG00000097155, Zfp653, Gm16845, Gm49318, Ecsit, Bmper, Septin7, Vps26b, Ncapd3, Kcnj5, Ets1, Dcps, Cdon, Gm48717, Pknox2, Siae, Spa17, Scn3b, Gramd1b, Clmp,
Hspa8, ENSMUSG00000111726, Arhgef12, Tlcd5, Oaf, Nectin1, Usp2, Mcam, ENSMUSG00000097617, Cbl, Nherf4, C2cd2l, H2ax, ENSMUSG00000105072, Gm48853, Slc37a4, Rps25, Trappc4, Cenatac, ENSMUSG00000060380, Bcl9l, Gm47205, Ddx6, Phldb1, Kmt2a,
ENSMUSG00000110773, Scn4b, Fxyd6, Pcsk7, Rnf214, Rexo2, Zbtb16, Usp28, Ncam1, Sdhd, Timm8b, Pih1d2, Nkapd1, Dlat, Sik2, Layn, Pou2af2, Rdx, Zc3h12c, Poglut3, Cul5, Gm16124, Slc35f2, Cib2, Ireb2,
Nrg4, Gm47175, Lingo1, Cspg4, Cimap1c, Snx33, Imp3, Ptpn9, Prmt2ip, Rpp25, Scamp2, Cplx3, Edc3, Clk3, Arid3b, Sema7a, Islr, Loxl1, Cd276, ENSMUSG00000103486, Nptn, Neo1, Hexa, Celf6, Parp6,
Myo9a, Senp8, Lrrc49, Larp6, ENSMUSG00000095956, Tle3, Kif23, Coro2b, Fem1b, Cln6, ENSMUSG00000094201, Smad3, Tipin, Megf11, Hacd3, Igdcc3, ENSMUSG00000095738, Clpx, Plekho2, Csnk1g1, Trip4, Snx1, Herc1, Usp3, Tpm1,
Vps13c, Rora, Bnip2, Gm28731, Rnf111, Sltm, Cgnl1, Zfp280d, Gm27253, Nedd4, Pygo1, Ccpg1, Pierce2, Gnb5, ENSMUSG00000111348, Mapk6, 4933433G15Rik, Tmod3, Lysmd2, Lrrc1, ENSMUSG00000099094, C920006O11Rik, Slc17a5, Col12a1, Cdc50a,
4930429F24Rik, Senp6, Htr1b, Phip, Elovl4, Bckdhb, Gm36278, Tpbg, Tbx18, Syncrip, Snhg5, Zfp949, Morf4l1, Tbc1d2b, Dipk2a, Chst2, Gm37805, Tfdp2, Rnf7, ENSMUSG00000101615, Rasa2, Pxylp1, Spsb4, Clstn2, Nmnat3,
Rbp1, Pik3cb, Cep70, Gm38327, Stag1, Msl2, Ppp2r3a, ENSMUSG00000100807, Ephb1, Cep63, Anapc13, Amotl2, Rab6b, Nphp3, Gm33054, Ackr4, Gm47000, Nudt16, Atp2c1, Wdr82, Twf2, Dusp7, Tex264, Dcaf1, 6430571L13Rik,
Sema3b, ENSMUSG00000102324, Sema3f, Mst1r, Apeh, Dag1, Usp4, Lamb2, Impdh2, Dalrd3, Wdr6, Ip6k2, Shisa5, Gm7628, Smarcc1, Setd2, Nradd, Pth1r, Als2cl, Tmie, Trank1, Pdcd6ip, 4930520O04Rik, Crtap, Trim71,
Dync1li1, Cmtm6, Cmtm8, Osbpl10, Stt3b, Eomes, Ctdspl, Gm2415, Plcd1, Acaa1b, Acvr2b, Gm47320, Scn5a, Wdr48, Gm2449, Csrnp1, ENSMUSG00000111639, 5830454E08Rik, Ctnnb1, Ulk4, ENSMUSG00000110863, Trak1, Ss18l2, Abhd5, Tcaim,
Tmem42, Gm9856, Gm49323, Exosc7, Zdhhc3, Usp27x, Gm14379, Flicr, Ppp1r3f, Prickle3, Porcn, Xk, Bcor, 1810030O07Rik, Med14, Gm14634, Cask, Slc9a7, Jade3, Ndufb11, Rbm10, Uxt, A230072C01Rik, Dock11, Il13ra1,
Zcchc12, Slc25a5, Steep1, Gria3, Xiap, Bcorl1, Elf4, Aifm1, Slc25a14, Pabir2, Ints6l, Fhl1, Atp11c, Mtmr1, Pdzd4, L1cam, Rpl10, Dkc1, ENSMUSG00000080254, Gm15378, Tbl1x, Gm14748, Prkx, Dmd, Tab3,
Pdk3, Amer1, Pja1, Eda, Foxo4, Zmym3, Rtl5, Phka1, Slc16a2, Fgf16, Rps6ka6, Timm8a1, Bhlhb9, Morf4l2, Tbc1d8b, Col4a5, Acsl4, Gm4995, Tmem164, Amot, Gnl3l, Phf8, Hsd17b10, Gpr173, 3010001F23Rik,
Sms, Phka2, Nhs, Rbbp7, Gemin8, Arhgap6, Lypla1, Gm37988, Tcea1, Atp6v1h, Rb1cc1, ENSMUSG00000090031, Vcpip1, Gm39590, Sgk3, Tcf24, ENSMUSG00000104025, Lactb2, Msc, ENSMUSG00000054493, Terf1, 4930444P10Rik, Stau2, Eloc, D030040B21Rik,
Ly96, Paqr8, 6720483E21Rik, Efhc1, Tmem14a, Kcnq5, Rims1, ENSMUSG00000102766, Ogfrl1, Smap1, Fam135a, Gm37580, Adgrb3, Gm9884, Phf3, ENSMUSG00000102093, Bag2, Arhgef4, Smim39, Fam168b, Plekhb2, Gm37335, Kansl3, Gm42417, Sema4c,
ENSMUSG00000087589, Cox5b, Vwa3b, Unc50, Coa5, Mgat4a, Rev1, Gm16151, ENSMUSG00000103531, Mir6349, Rpl31, Cnot11, Il1rl2, AI597479, Tgfbrap1, ENSMUSG00000099576, Uxs1, Tex30, Ercc5, Wdr75, Tmeff2, Gm31812, Stat1, Gm28178, Mfsd6,
Inpp1, Ormdl1, Pms1, Gm28778, Asnsd1, Gm28551, Asdurf, Stk17b, Pgap1, Ankrd44, Sf3b1, Rftn2, ENSMUSG00000097649, Boll, ENSMUSG00000087022, Kctd18, Aox2, Cflar, Stradb, Trak2, Als2, Fzd7, Sumo1, Nop58, Fam117b,
Ica1l, Nbeal1, Cyp20a1, Raph1, 9530026F06Rik, Gm36943, Ino80d, Ino80dos, Eef1b2, Ndufs1, ENSMUSG00000098850, Zdbf2, ENSMUSG00000087561, ENSMUSG00000092705, Creb1, Idh1, Pikfyve, Map2, Kansl1l, Lancl1, Erbb4, Bard1, Mreg, ENSMUSG00000094050, Gm29358,
Cnot9, Usp37, Ttll4, Wnt6, Dnajb2, Dnpep, Epha4, Gm28386, Gm29187, Col4a4, Col4a3, ENSMUSG00000065055, Agfg1, ENSMUSG00000093782, Sp140, Mir8096, Armc9, Pde6d, Cops7b, Dis3l2, Gm37447, Eif4e2, Gigyf2, Dgkd, Ugt1a6a,
Hjurp, Agap1, Ackr3, Prlh, Erfe, Hes6, Hdac4, Cops9, Mir149, Thap4, Atg4b, Phlpp1, Gm20753, Cdh7, Tsn, Rnu4atac, ENSMUSG00000107722, Clasp1, Tfcp2l1, Gm28467, Gli2, Tmem177, Dbi, 3110009E18Rik, Steap3,
Gm37043, Tmem163, Ccnt2, 2900009J06Rik, Rab3gap1, Dars1, Cxcr4, AA986860, Dyrk3, Gm37954, Nucks1, Slc45a3, Gm29103, Elk4, Rbbp5, 6030442K20Rik, Mdm4, Gm29257, Pik3c2b, Ppp1r15b, Gm26616, Kiss1, Snrpe, Zbed6, Zc3h11a,
Lax1, Myog, ENSMUSG00000096712, Gm26783, Gm37949, Ppp1r12b, Arl8a, Rnpep, Timm17a, Shisa4, Ipo9, Csrp1, Phlda3, Lad1, Ascl5, Inava, Camsap2, Ddx59, 9230116N13Rik, Kif14, Nek7, Lhx9, 2310009B15Rik, Dennd1b, Gm37045,
Kcnt2, Glrx2, Rgs2, Tpr, Odr4, Hmcn1, Edem3, 2810414N06Rik, Tsen15, Colgalt2, Dhx9, Rgs8, C230024C17Rik, Gm29441, BC034090, Acbd6, Cep350, ENSMUSG00000102833, Tdrd5, ENSMUSG00000103705, Axdnd1, Soat1, Tor3a, Cop1, Cacybp,
4933417C20Rik, Rabgap1l, Prdx6, Suco, Pigc, Gm38304, Mir199a-2, Dnm3os, Prrc2c, Fmo4, Fmo6, ENSMUSG00000092188, Kifap3, Mettl18, Firrm, Slc19a2, Gm32569, Sft2d2, Mpc2, Dcaf6, Gm16565, Pou2f1, Gm26665, Pogk, Mir6347,
Gm37232, Aldh9a1, Nuf2, Gm6345, Nos1ap, Atf6, ENSMUSG00000053925, Cfap126, Mpz, Sdhc, Pfdn2, Nit1, Alyref2, ENSMUSG00000091993, ENSMUSG00000094668, Gm37787, Vangl2, Pex19, Pea15a, Atp1a2, Pigm, Igsf9, Tagln2, Vsig8, Dusp23,
Fh1, Opn3, Chml, Sdccag8, Cep170, Gm26801, Kif26b, Tfb2m, Cnst, Sccpdh, Psen2, Gm31728, Itpkb, ENSMUSG00000055676, Acbd3, Sde2, Tmem63a, Ephx1, Gm37018, Srp9, Capn2, Gm37542, Gm23349, Mtarc2, Mark1,
Gm37662, Eprs1, ENSMUSG00000097261, Kctd3, Smyd2, Prox1, Prox1os, Rps6kc1, Angel2, Flvcr1, ENSMUSG00000097845, Atf3, ENSMUSG00000103114, Gm10516, Gm37055, Kcnh1, Utp25, A330023F24Rik, Gm16897, Ppp1r14c, Iyd, Akap12, Zbtb2, Ccdc170, Rgs17,
Cnksr3, Gm21321, Ulbp1, Lrp11, Katna1, Ginm1, B430219N15Rik, Ppil4, Tab2, Stxbp5, ENSMUSG00000112146, Rab32, Fbxo30, ENSMUSG00000097007, Epm2a, Phactr2, Adat2, Pex3, Aig1, Gm48843, Txlnb, Gm20655, Reps1, Gm48546, Map7,
Bclaf1, ENSMUSG00000069713, Pde7b, Ahi1, Gm26577, Hbs1l, Sgk1, Raet1e, Rps12, Gm23130, Slc18b1, L3mbtl3, Ptprk, Echdc1, ENSMUSG00000110830, Trmt11, Hey2, Hddc2, Tpd52l1, Dse, Tspyl1, Frk, Traf3ip2, Mfsd4b3-ps, Slc16a10,
Gtf3c6, ENSMUSG00000065870, Snord3a, Zbtb24, Smpd2, Ppil6, Ccdc162, Armc2, 1700016J18Rik, Snx3, Ostm1, Sobp, 9030612E09Rik, Pdss2, Bend3, Mtres1, Qrsl1, Rtn4ip1, Prdm1, Prep, Hace1, Gm48131, Ascc3, Dcbld1, Asf1a,
Mcm9, Man1a, Gm16998, Msl3l2, Tbc1d32, Hsf2, 4930467K11Rik, Serinc1, Gcc2, Ccdc138, Septin10, Sowahc, Mcu, ENSMUSG00000071280, Spock2, Psap, Slc29a3, ENSMUSG00000112592, Unc5b, Pcbd1, Sgpl1, Adamts14, D830039M14Rik, Npffr1, Sar1a,
ENSMUSG00000112581, Tysnd1, Tspan15, Slc25a16, ENSMUSG00000088674, Rufy2, Gm31763, Nrbf2, Egr2, Cabcoco1, Rhobtb1, A930033H14Rik, Ank3, Mrln, Fam13c, ENSMUSG00000037747, Bicc1, Tfam, Ube2d1, Zwint, Gnaz, Rab36, Bcr, Specc1l, Adora2a,
Snrpd3, Gucd1, Susd2, Ddt, Gstt2, Mmp11, Chchd10, Gm867, Pcbp3, Adarb1, Pttg1ip, Ube2g2, Lrrc3, Pwp2, Trappc10, Rrp1, Cstb, Pdxk, Hacl2, Syde1, ENSMUSG00000112021, Plpp2, Cdc34, Kiss1r, R3hdm4,
Tmem259, ENSMUSG00000095615, Cnn2, Polr2e, Gpx4, Sbno2, Midn, Cirbp, Fam174c, Efna2, Pwwp3a, Gamt, Dazap1, Pcsk4, Reep6, Adamtsl5, Mbd3, Tcf3, ENSMUSG00000089228, Mknk2, Ap3d1, Gm17151, Oaz1, Lmnb2, Gadd45b,
Cactin, Gipc3, Fzr1, Smim44, Gm16104, Mir1191b, Gna11, BC025920, Sirt6, Nfyb, 1700028I16Rik, Txnrd1, Gm38560, Ckap4, Abtb3, Timp3, Hsp90b1, Ttc41, ENSMUSG00000092686, ENSMUSG00000054027, 1700113H08Rik, Nup37, Parpbp, Gnptab, Chpt1,
Slc25a3, Nedd1, Lta4h, Metap2, Fgd6, Vezt, Gm49628, Gm29684, Nudt4, Eea1, Dusp6, Kitl, Rassf9, Gm29674, Ppp1r12a, Pawr, Nav3, E2f7, Krr1, Rab21, ENSMUSG00000112301, Lgr5, Ptprr, Ptprb, Kcnmb4,
Kcnmb4os2, Cpsf6, Mdm2, Rap1b, Helb, Irak3, Msrb3, ENSMUSG00000086522, Lemd3, Wif1, Gm48435, Gns, ENSMUSG00000111926, Gm35696, Tbk1, Kics2, Rxylt1, Gm36208, Mon2, Usp15, ENSMUSG00000099088, Gm4129, Slc16a7, Gm47862, Gm30539,
Tsfm, Mettl1, Eef1akmt3, Marchf9, B4galnt1, Arhgef25, Pip4k2c, Dctn2, Mbd6, ENSMUSG00000092593, Gli1, Nxph4, Stat6, ENSMUSG00000087163, Zbtb39, Ackr5, Rdh1, Rdh16f1, Naca, Gls2, Stat2, Smarcc2, Mir8105, Myl6b, Esyt1,
Gm29585, Zc3h10, Rpl41, Mir6917, Cdk2, Tmem198b, Ormdl2, Sarnp, Gdf11, Bloc1s1, Eif4enif1, Limk2, Rnf185, 8430429K09Rik, ENSMUSG00000087291, Osbp2, Slc35e4, Tcn2, Rnf215, Lif, Mtmr3, Gm11961, Ascc2, Ap1b1, Rasl10a,
Gas2l1, Gm25142, Xbp1, Mrps24, Urgcp, Ube2d-ps, Polm, Gck, Ogdh, Zmiz2, H2az2, ENSMUSG00000086839, Purb, Upp1, Vwc2, Ikzf1, ENSMUSG00000085652, Ppp3r1, Pno1, Dnaaf10, Etaa1, ENSMUSG00000086468, 8430419K02Rik, ENSMUSG00000104244, Meis1,
Rab1a, Cep68, Slc1a4, Lgalsl, Gm12037, Wdpcp, Mdh1, Otx1, Cct4, Ahsa2, 1700030C12Rik, Gm47279, Sanbr, Rel, Papolg, ENSMUSG00000084769, Bcl11a, Gm12066, 4933430M04Rik, ENSMUSG00000032985, Vrk2, ENSMUSG00000068314, Prorsd1, ENSMUSG00000085165, Cimip6,
Acyp2, ENSMUSG00000083990, Asb3, Gpr75, Erlec1, Chac2, Bod1, ENSMUSG00000085772, Mpg, Nprl3, Sh3pxd2b, Ubtd2, Stk10, Fbxw11, Npm1, ENSMUSG00000073052, Kcnip1, Slit3, Pank3, Gm12127, Pwwp2a, Adra1b, Ublcp1, Rnf145, Clint1
